gamma-Linolenic Acid
Homo sapiens, Enrichr library PhenGenI Association 2021

Set type: genes mapped to variants associated with a trait
Resource: https://www.ncbi.nlm.nih.gov/gap/phegeni

Genes (30):
- DPPA2P3 (developmental pluripotency associated 2 pseudogene 3)
- SERPINB1 (serpin family B member 1)
- SRSF10P2 (serine and arginine rich splicing factor 10 pseudogene 2)
- RPLP0P2 (ribosomal protein lateral stalk subunit P0 pseudogene 2)
- LINC00410 (long independently transcribed non-coding RNA 410)
- DOT1L (DOT1 like histone lysine methyltransferase)
- SCGB1D2 (secretoglobin family 1D member 2)
- APOA5 (apolipoprotein A5)
- NR3C1 (nuclear receptor subfamily 3 group C member 1)
- AHR (aryl hydrocarbon receptor)
- MAST4 (microtubule associated serine/threonine kinase family member 4)
- DAGLA (diacylglycerol lipase alpha)
- HMGN2P8 (high mobility group nucleosomal binding domain 2 pseudogene 8)
- SNX13 (sorting nexin 13)
- BRK1P2 (BRK1 pseudogene 2)
- CGA (glycoprotein hormones, alpha polypeptide)
- MAB21L3 (mab-21 like 3)
- FADS1 (fatty acid desaturase 1)
- SCGB2A1 (secretoglobin family 2A member 1)
- KCNK13 (potassium two pore domain channel subfamily K member 13)
- MIR8062 (microRNA 8062)
- MYRF (myelin regulatory factor)
- MARK2P15 (MARK2 pseudogene 15)
- GRAMD1B (GRAM domain containing 1B)
- DUSP5P2 (dual specificity phosphatase 5 pseudogene 2)
- MAML3 (mastermind like transcriptional coactivator 3)
- ANO6 (anoctamin 6)
- OPA1-AS1 (OPA1 antisense RNA 1)
- LHFPL4 (LHFPL tetraspan subfamily member 4)
- ATP1A1 (ATPase Na+/K+ transporting subunit alpha 1)
